Organism: Rattus norvegicus
Source: miEAA, GO Annotations indirect mature

microRNAs (2):
rno-miR-17-5p, rno-miR-208a-3p

microRNA set: coreceptor activity (GO:0015026)
